Organism: Rattus norvegicus
Source: Gene Ontology annotations
Aspect: biological process
Evidence codes: IEA electronic annotation; ISO sequence orthology; ISS sequence or structural similarity

Genes annotated directly (4):
- Abca2 (ATP binding cassette subfamily A member 2): involved in, ISS; ISO
- Arv1 (ARV1 fatty acid homeostasis modulator): involved in, IEA; ISO
- Nus1 (NUS1 dehydrodolichyl diphosphate synthase subunit): acts upstream of or within, ISO | involved in, IEA
- Tmem97 (transmembrane protein 97): involved in, ISS; ISO

Further genes annotated to more specific terms (9):
Mir185, Mir27b, Mir17, Anxa2, Mir106a, Pcsk9, Scp2, Pparg, Ldlrap1

GO term: regulation of intracellular cholesterol transport
Any process that modulates the frequency, rate or extent of the directed movement of cholesterol within cells.
Identifier: GO:0032383
Parent terms: is a regulation of cholesterol transport; is a regulation of intracellular sterol transport
Regulates: regulates intracellular cholesterol transport
Child terms with annotated genes: negative regulation of intracellular cholesterol transport (6); positive regulation of intracellular cholesterol transport (4)
